Curated Gene Ontology annotations of one organism
Evidence codes: ISS sequence or structural similarity

G protein-coupled opsin signaling pathway (biological process, GO:0016056)
- rho (Rhodopsin): involved in, ISS

absorption of visible light (biological process, GO:0016038)
- rho: involved in, ISS

transducin-mediated opsin signaling pathway (biological process, GO:0141190)
- rho: involved in, ISS

membrane (cellular component, GO:0016020)
- rho: located in, ISS

photoreceptor disc membrane (cellular component, GO:0097381)
- rho: located in, ISS

plasma membrane (cellular component, GO:0005886)
- rho: located in, ISS

11-cis retinal binding (molecular function, GO:0005502)
- rho: enables, ISS

G protein-coupled photoreceptor activity (molecular function, GO:0008020)
- rho: enables, ISS

Organism: Diplodus vulgaris
